GO term: TRAPPII protein complex
Species: Bos taurus
Database: Gene Ontology annotations
Description: A complex that mediates intra-Golgi traffic, Golgi exit, endosome-to-Golgi traffic, and the trafficking of autophagy proteins from Golgi to the phagophore assembly site. Binds to a component of the COPI coat. In yeast it includes the following subunits: Bet3 (as homodimer), Bet5, Tca17, Trs20, Trs23, Trs31, Trs33, Trs65, Trs120, Trs130. The whole complex is thought to dimerize with itself.
Identifier: GO:1990071
Parent terms: is a TRAPP complex; part of endosome; part of Golgi apparatus
Aspect: cellular component
Evidence codes: IBA biological aspect of ancestor; IEA electronic annotation

Genes annotated directly (2):
- TRAPPC10 (trafficking protein particle complex subunit 10): part of, IEA; IBA
- TRAPPC14 (trafficking protein particle complex subunit 14): part of, IBA; IEA

Genes annotated directly: part of, IBA (5):
- TRAPPC9 (trafficking protein particle complex subunit 9)
- TRAPPC2L (trafficking protein particle complex subunit 2L)
- TRAPPC1 (trafficking protein particle complex subunit 1)
- TRAPPC5 (trafficking protein particle complex subunit 5)
- TRAPPC2 (trafficking protein particle complex subunit 2)
